Organism: Homo sapiens
Source: TransmiR v3, ChIP-seq

Level 1: binding at a predicted promoter (28):
hsa-let-7c, hsa-let-7e, hsa-mir-12119, hsa-mir-12136, hsa-mir-125a, hsa-mir-125b-2, hsa-mir-1296, hsa-mir-1302-10, hsa-mir-1302-3, hsa-mir-3123, hsa-mir-3132, hsa-mir-3650, hsa-mir-4451, hsa-mir-4485, hsa-mir-4530, hsa-mir-4668, hsa-mir-4706, hsa-mir-4729, hsa-mir-5087, hsa-mir-6077, hsa-mir-6505, hsa-mir-6716, hsa-mir-6796, hsa-mir-6807, hsa-mir-6851,
hsa-mir-7-3, hsa-mir-99a, hsa-mir-99b

Level 2: binding at a promoter supported by high-throughput data (33):
- hsa-mir-1236
- hsa-mir-1278
- hsa-mir-1322
- hsa-mir-1539
- hsa-mir-194-1
- hsa-mir-215
- hsa-mir-2277
- hsa-mir-3115
- hsa-mir-3157
- hsa-mir-3655
- hsa-mir-4727
- hsa-mir-499a
- hsa-mir-5009
- hsa-mir-5089
- hsa-mir-5094
- hsa-mir-548d-1
- hsa-mir-6125
- hsa-mir-630
- hsa-mir-6766
- hsa-mir-6797
- hsa-mir-6802
- hsa-mir-6803
- hsa-mir-6804
- hsa-mir-6806
- hsa-mir-6826
- hsa-mir-6831
- hsa-mir-6854
- hsa-mir-6859-3
- hsa-mir-6866
- hsa-mir-6878
- hsa-mir-6894
- hsa-mir-6895
- hsa-mir-762

Transcription factor: ZNF382 (zinc finger protein 382)
